# Arthrogryposis

Organism: Homo sapiens
Source: DisGeNET, curated associations
Class: Disease or Syndrome

Associated genes (21):
- MYO9A (myosin IXA): score 0.60; CLINGEN, GENOMICS_ENGLAND; 4 papers
- VPS8 (VPS8 subunit of CORVET complex): score 0.50; CLINGEN, GENOMICS_ENGLAND; 3 papers
- VPS33B (VPS33B late endosome and lysosome associated): score 0.46; GENOMICS_ENGLAND; 1 papers
- TPM2 (tropomyosin 2): score 0.44; GENOMICS_ENGLAND; 1 papers
- MYH3 (myosin heavy chain 3): score 0.43; GENOMICS_ENGLAND; 0 papers
- BICD2 (BICD cargo adaptor 2): score 0.43; GENOMICS_ENGLAND; 1 papers
- VIPAS39 (VPS33B interacting protein, apical-basolateral polarity regulator, spe-39 homolog): score 0.43; GENOMICS_ENGLAND; 2 papers
- CHRNG (cholinergic receptor nicotinic gamma subunit): score 0.42; CTD; 2 papers
- SLC18A3 (solute carrier family 18 member A3): score 0.42; GENOMICS_ENGLAND; 1 papers
- TNNI2 (troponin I2, fast skeletal type): score 0.42; GENOMICS_ENGLAND; 1 papers
- LGI4 (leucine rich repeat LGI family member 4): score 0.42; GENOMICS_ENGLAND; 2 papers
- ATP1A2 (ATPase Na+/K+ transporting subunit alpha 2): score 0.40; GENOMICS_ENGLAND; 1 papers
- ERCC6 (ERCC excision repair 6, chromatin remodeling factor): score 0.40; CTD; 1 papers
- ASCC1 (activating signal cointegrator 1 complex subunit 1): score 0.40; GENOMICS_ENGLAND; 1 papers
- MAGEL2 (MAGE family member L2): score 0.35; GENOMICS_ENGLAND; 2 papers
- SMN1 (survival of motor neuron 1, telomeric): score 0.34; GENOMICS_ENGLAND; 1 papers
- DYNC1H1 (dynein cytoplasmic 1 heavy chain 1): score 0.32; GENOMICS_ENGLAND; 1 papers
- TTN (titin): score 0.32; GENOMICS_ENGLAND; 1 papers
- L1CAM (L1 cell adhesion molecule): score 0.31; GENOMICS_ENGLAND; 1 papers
- TNNT3 (troponin T3, fast skeletal type): score 0.31; GENOMICS_ENGLAND; 2 papers
- GFM2 (GTP dependent ribosome recycling factor mitochondrial GFM2): score 0.31; GENOMICS_ENGLAND; 1 papers

UMLS: C0003886
